recurrent respiratory papillomatosis
Homo sapiens, Rat Genome Database disease ontology annotations

A respiratory system benign neoplasm that is characterized by recurrent wart-like growths on the surface of the larynx, trachea, or lungs, commonly caused by human papillomavirus types 6 and 11.

Identifier: DOID:0081463
Synonyms: congenital juvenile recurrent respiratory papillomatosis; JRRP; juvenile laryngeal papilloma; Juvenile-onset recurrent respiratory papillomatosis; Laryngeal papilloma, recurrent; Recurrent Respiratory Papillomatosis
Parent terms: is a respiratory system benign neoplasm; is a Human papillomavirus infectious disease; is a papilloma; is a Respiratory Tract Infections
Evidence codes: IAGP association of genotype and phenotype; IEP expression pattern

Genes annotated directly (13):
- CD274 (CD274 molecule): IEP PMID:22322668
- FOXP3 (forkhead box P3): susceptibility, IAGP PMID:28298239
- GSDMB (gasdermin B): IEP PMID:32491958
- HLA-DQB1 (major histocompatibility complex, class II, DQ beta 1): severity, IAGP PMID:15336778; IAGP PMID:19861144
- HLA-DRB1 (major histocompatibility complex, class II, DR beta 1): severity, IAGP PMID:15336778
- IL32 (interleukin 32): IEP PMID:24015634
- KIR2DS1 (killer cell immunoglobulin like receptor, two Ig domains and short cytoplasmic tail 1): severity, IAGP PMID:19861144
- KIR2DS5 (killer cell immunoglobulin like receptor, two Ig domains and short cytoplasmic tail 5): severity, IAGP PMID:19861144
- KIR3DS1 (killer cell immunoglobulin like receptor, three Ig domains and short cytoplasmic tail 1): severity, IAGP PMID:19861144
- NLRP1 (NLR family pyrin domain containing 1): IAGP from ClinVar; IAGP from OMIM; IAGP from ClinVar PMID:25741868
- NLRP3 (NLR family pyrin domain containing 3): IEP PMID:32491958
- PDCD1 (programmed cell death 1): IEP PMID:22322668
- TAP1 (transporter 1, ATP binding cassette subfamily B member): severity, IAGP PMID:14976605
